# peptidoglycan binding

Organism: Mus musculus
Source: Gene Ontology annotations
Aspect: molecular function
Evidence codes: IDA direct assay; IEA electronic annotation; ISO sequence orthology; ISS sequence or structural similarity; TAS traceable author statement

Interacting selectively and non-covalently, in a non-covalent manner, with peptidoglycan, any of a class of glycoconjugates found in bacterial cell walls.

Genes annotated directly (16):
- Hk1 (hexokinase 1): enables, IDA PMID:27374331; IEA; ISO
- Ighm (immunoglobulin heavy constant mu): contributes to, ISO
- Jchain (immunoglobulin joining chain): contributes to, IEA; ISO
- Lysmd3 (LysM, putative peptidoglycan-binding, domain containing 3): enables, IEA; ISO
- Nod1 (nucleotide-binding oligomerization domain containing 1): enables, IDA (has input gamma-D-glutamyl-meso-diaminopimelic acid) PMID:16211083; ISS; IEA; ISO
- Nod2 (nucleotide-binding oligomerization domain containing 2): enables, TAS PMID:15967716; ISS; ISO
- Pglyrp1 (peptidoglycan recognition protein 1): enables, IEA; ISS; ISO
- Pglyrp2 (peptidoglycan recognition protein 2): enables, ISS; IEA; ISO
- Pglyrp3 (peptidoglycan recognition protein 3): enables, ISS; IEA; ISO
- Pglyrp4 (peptidoglycan recognition protein 4): enables, ISS; ISO
- Reg3b (regenerating islet-derived 3 beta): enables, ISO
- Reg3d (regenerating islet-derived 3 delta): enables, ISO
- Reg3g (regenerating islet-derived 3 gamma): enables, IDA PMID:16931762; ISO
- Tlr2 (toll-like receptor 2): enables, ISO
- Trem2 (triggering receptor expressed on myeloid cells 2): enables, IDA PMID:12847223
- Zg16 (zymogen granule protein 16): enables, IDA PMID:27849619

Shown not to apply (1):
- Trem3 (triggering receptor expressed on myeloid cells 3): enables, IDA PMID:12847223

Identifier: GO:0042834
Parent terms: is a glycosaminoglycan binding
